PMC7825356-8844261.f3.docx-48-IKZF5 IKZF5
Homo sapiens, Enrichr library Rummagene transcription factors

Study: PMC7825356
Set type: gene sets mined from supplementary tables of open-access papers
Resource: https://rummagene.com/

Genes (50):
- KNDC1 (kinase non-catalytic C-lobe domain containing 1)
- BUB3 (BUB3 mitotic checkpoint protein)
- TUBGCP2 (tubulin gamma complex component 2)
- TCERG1L (transcription elongation regulator 1 like)
- INSYN2A (inhibitory synaptic factor 2A)
- EEF1AKMT2 (EEF1A lysine methyltransferase 2)
- CTBP2 (C-terminal binding protein 2)
- EBF3 (EBF transcription factor 3)
- CFAP46 (cilia and flagella associated protein 46)
- MMP21 (matrix metallopeptidase 21)
- ACADSB (acyl-CoA dehydrogenase short/branched chain)
- SYCE1 (synaptonemal complex central element protein 1)
- MGMT (O-6-methylguanine-DNA methyltransferase)
- UTF1 (undifferentiated embryonic cell transcription factor 1)
- CPXM2 (carboxypeptidase X, M14 family member 2)
- HMX2 (H6 family homeobox 2)
- LRRC27 (leucine rich repeat containing 27)
- FUOM (fucose mutarotase)
- FRG2 (FSHD region gene 2)
- PWWP2B (PWWP domain containing 2B)
- CALY (calcyon neuron specific vesicular protein)
- STK32C (serine/threonine kinase 32C)
- ADAM12 (ADAM metallopeptidase domain 12)
- PAOX (polyamine oxidase)
- SPRN (shadow of prion protein)
- JAKMIP3 (Janus kinase and microtubule interacting protein 3)
- NKX6-2 (NK6 homeobox 2)
- FRG2C (FSHD region gene 2 family member C)
- DPYSL4 (dihydropyrimidinase like 4)
- FRG2B (FSHD region gene 2 family member B)
- GLRX3 (glutaredoxin 3)
- MTG1 (mitochondrial ribosome associated GTPase 1)
- DOCK1 (dedicator of cytokinesis 1)
- NKX1-2 (NK1 homeobox 2)
- ZNF511 (zinc finger protein 511)
- PPP2R2D (protein phosphatase 2 regulatory subunit Bdelta)
- HMX3 (H6 family homeobox 3)
- EDRF1 (erythroid differentiation regulatory factor 1)
- LHPP (phospholysine phosphohistidine inorganic pyrophosphate phosphatase)
- RIC8A (RIC8 guanine nucleotide exchange factor A)
- PRAP1 (proline rich acidic protein 1)
- UROS (uroporphyrinogen III synthase)
- MKI67 (marker of proliferation Ki-67)
- GPR26 (G protein-coupled receptor 26)
- DHX32 (DEAH-box helicase 32 (putative))
- ABRAXAS2 (abraxas 2, BRISC complex subunit)
- FAM53B (family with sequence similarity 53 member B)
- CHST15 (carbohydrate sulfotransferase 15)
- BET1L (Bet1 golgi vesicular membrane trafficking protein like)
- ADGRA1 (adhesion G protein-coupled receptor A1)
